# HP_HINDFOOT_DEFORMITY

Organism: Homo sapiens
Source: MSigDB 2026.2.Hs, Human Phenotype Ontology

Hindfoot deformity. A structural deformity of the hindfoot, the posterior region of the foot formed by the talus and calcaneus. []

Members (172):
SCYL2, SMPD4, LIFR, FARS2, ZEB2, MAN2B1, ERGIC1, EBF3, HCN1, TBC1D24, TNNI2, COPZ1, COL1A2, SYT1, MYMX, CUL7, COL9A3, ERCC1, MYL11, TBC1D32, ERCC5, MUSK, GJB6, SOX4, KATNB1,
SLC26A2, KIF14, VAC14, NSD1, LMX1B, SCN1B, PMP22, EXT2, NONO, ERCC2, GLE1, FLNA, CCDC8, KDELR2, LONP1, ARID1B, VPS13A, NUP88, COL12A1, IPO8, TPM3, PPP1R15B, PRRT2, MAP3K7, MED16,
SCN1A, MAGEL2, LRRC7, SLC32A1, FIG4, OBSL1, NALCN, HNRNPR, SCN9A, CDC42BPB, NUP188, PLAA, ADGRV1, SCN4A, PHGDH, EPB41L1, FEM1B, ERCC6, ADAMTSL1, LMNA, RBM10, COL25A1, PEX1, EZH2, EMG1,
SLC2A10, WAC, AEBP1, OTUD5, ATP6V1B2, RBMX, REEP1, TRMT10A, RNU2-2, COL6A2, STX1B, ZMPSTE24, TELO2, COL6A3, FBN1, BAP1, BAG3, NDE1, CACNA1C, MYBPC1, RNU5B-1, H4C5, HADHA, MYPN, RPL17,
CAPN1, EXOC7, GTF3C3, SPRED2, LARGE1, RSPRY1, CHRNG, POR, DOK7, SAMD9, FGF13, RELN, MAF, PSAT1, AARS1, FDXR, MET, CARS1, GNB2, RAI1, HOXD10, TOR1A, MBD5, SLC29A3, ANO1,
FGFR2, TRIP4, ZC4H2, TPM2, COL6A1, RFT1, CLTCL1, PIGG, HK1, BSCL2, DONSON, GABRG2, EXT1, GABRD, SH3TC2, NDC1, H4C9, THOC2, SLC16A2, DPH5, GARS1, MYH3, KCNK3, RAB3GAP2, FILIP1,
CPA6, SMOC1, TCF4, GDF5, PUF60, ECEL1, SCN2A, COASY, GJB2, GABRA1, DNMT3A, WRN, ATPAF2, PCDH19, ATP6AP2, WDR19, SMG9, ADAT3, TNNT3, HADHB, CHMP1A, HNRNPH1

Exact source: HP:5210430
